amine transport
Escherichia coli K-12, Gene Ontology annotations

The directed movement of amines, including polyamines, organic compounds containing one or more amino groups, into, out of or within a cell, or between cells, by means of some agent such as a transporter or pore.

Identifier: GO:0015837
Parent terms: is a nitrogen compound transport
Child terms with annotated genes: ethanolamine transport (1)
Aspect: biological process
Evidence codes: IEA electronic annotation

Genes annotated directly (2):
- proW (glycine betaine ABC transporter membrane subunit ProW): involved in, IEA
- proV (glycine betaine ABC transporter ATP binding subunit ProV): involved in, IEA

Further genes annotated to more specific terms (1):
- eutH (putative ethanolamine permease EutH)
